Gene set: eye development
Species: Homo sapiens
Database: Harmonizome dataset GO Biological Process Annotations 2025
Description: The process whose specific outcome is the progression of the eye over time, from its formation to the mature structure. The eye is the organ of sight. (Gene Ontology, GO_0001654)
Link: http://amigo.geneontology.org/amigo/term/GO:0001654
Set type: biological process
Association: gene-biological process associations from curated gene annotations
Measurement: association by literature curation

Genes (59):
ABCB5, ADAMTS18, ATF6, BLOC1S3, BMPR1B, CACNA1C, CEP290, CHRDL1, COL5A1, COL5A2, CPAMD8, CRYBA4, DDI2, EFEMP1, FBN1, FBN2, FOXC1, FOXE3, FREM2, FZD5, GDF3, HES5, HIPK1, HIPK2, MAB21L1,
MAB21L2, MEIS1, MEIS2, MEIS3, NEUROD4, NIPBL, PAX2, PAX6, PBX1, PBX2, PBX3, PBX4, PITX2, PRSS56, RAB18, RAB3GAP1, RBP4, SALL2, SCO2, SH3PXD2B, SHROOM2, SIPA1L3, SIX3, SIX6, SKI,
SLC39A5, SMG9, SMOC1, SOX2, STRA6, TGFB2, TSKU, WT1, ZDHHC16
